# mitotic spindle assembly (GO:0090307)

Organism: Caenorhabditis elegans
Source: WormEnrichr library Coexpression Predicted GO Biological Process 2018
Set type: genes predicted for the term from their co-expression with genes already linked to it

Genes (44):
- ung-1 (Uracil-DNA glycosylase)
- lin-54 (CRC domain-containing protein;Protein lin-54)
- chk-1 (Serine/threonine-protein kinase chk-1)
- hsr-9 (Protein hsr-9)
- mcm-10 (Protein MCM10 homolog)
- mis-12 (uncharacterized protein)
- cyk-4 (Rac GTPase-activating protein 1)
- scc-1 (Sister chromatid cohesion protein 1)
- nasp-2 (Tetratricopeptide SHNi-TPR domain-containing protein)
- hel-1 (Spliceosome RNA helicase DDX39B homolog)
- zen-4 (Kinesin-like protein)
- lex-1 (Tat-binding homolog 7)
- dsh-2 (DiSHevelled related)
- ani-1 (Anillin-like protein 1)
- bub-3 (Mitotic checkpoint protein bub-3)
- lin-35 (Retinoblastoma-like protein homolog lin-35)
- rnr-1 (Ribonucleoside-diphosphate reductase large subunit)
- tba-1 (Tubulin alpha chain)
- cdl-1 (Histone RNA hairpin-binding protein)
- icp-1 (Inner centromere protein ARK-binding domain-containing protein)
- mes-4 (Histone-lysine N-methyltransferase mes-4)
- plk-1 (Serine/threonine-protein kinase plk-1)
- pig-1 (Maternal embryonic leucine zipper kinase)
- rfc-3 (Replication factor C subunit 3)
- hcp-6 (Condensin-2 complex subunit hcp-6)
- npp-10 (Nuclear pore complex protein Nup98)
- skp-1 (mammalian SKIP (Ski interacting protein) homolog)
- cdk-1 (Cyclin-dependent kinase 1)
- ulp-2 (Ubiquitin-like protease 2;Ubiquitin-like protease family profile domain-containing protein)
- act-2 (Actin-2)
- dscc-1 (Sister chromatid cohesion protein DCC1)
- ced-9 (Apoptosis regulator ced-9)
- isw-1 (Chromatin-remodeling complex ATPase chain isw-1)
- mcm-7 (DNA replication licensing factor MCM7)
- cyb-1 (G2/mitotic-specific cyclin-B1)
- T19H12.2 (Acidic leucine-rich nuclear phosphoprotein 32-related protein 2)
- ergo-1 (Piwi domain-containing protein;Piwi-like protein ergo-1)
- efl-1 (E2F/DP family winged-helix DNA-binding domain-containing protein)
- lin-53 (putative histone-binding protein lin-53)
- mcm-4 (DNA replication licensing factor mcm-4)
- pola-1 (DNA polymerase)
- pcn-1 (Proliferating cell nuclear antigen)
- swsn-2.2 (SWI/SNF chromatin-remodeling accessory subunit 2)
- kle-2 (Condensin-2 complex subunit kle-2)
